Gene-disease associations from all sources, text mining included, DisGeNET
Organism: Homo sapiens

ICHTHYOSIS, CONGENITAL, AUTOSOMAL RECESSIVE 2: ALOX12B, SULT2B1, ALOXE3
ICHTHYOSIS, CONGENITAL, AUTOSOMAL RECESSIVE 3: ALOXE3, SEC23B
ICHTHYOSIS, CONGENITAL, AUTOSOMAL RECESSIVE 6: NIPAL4, ADAM19
ICHTHYOSIS, CONGENITAL, AUTOSOMAL RECESSIVE 8: LIPN
ICHTHYOSIS, CONGENITAL, AUTOSOMAL RECESSIVE 9: CERS3
ICHTHYOSIS, HYSTRIX-LIKE, WITH DEAFNESS: GJB2
ICHTHYOSIS, LAMELLAR, 3: CYP4F22, CYP2B6
ICHTHYOSIS, LAMELLAR, 5: ALOXE3
ICHTHYOSIS, LEUKOCYTE VACUOLES, ALOPECIA, AND SCLEROSING CHOLANGITIS: CLDN1, CLDN7, UTP4
ICHTHYOSIS, SPASTIC QUADRIPLEGIA, AND MENTAL RETARDATION: ELOVL4
ICHTHYOSIS--CHEEK--EYEBROW SYNDROME: ARSD, PLXNA2, RIEG2, DCPS, SLURP1
IFAP SYNDROME: MBTPS2
IFN-gamma Receptor 1 Deficiency: IFNGR1, IFNG
IMINOGLYCINURIA, DIGENIC: SLC6A19
IMMUNODEFICIENCY 11: CARD11
IMMUNODEFICIENCY 11B WITH ATOPIC DERMATITIS: CARD11
IMMUNODEFICIENCY 12: MALT1
IMMUNODEFICIENCY 15A: IKBKB
IMMUNODEFICIENCY 15B: IKBKB
IMMUNODEFICIENCY 16: TNFRSF4, TNFSF4
IMMUNODEFICIENCY 17: CD3G
IMMUNODEFICIENCY 18: CD3E, CD3G
IMMUNODEFICIENCY 18, SCID VARIANT: CD3E
IMMUNODEFICIENCY 18, SEVERE COMBINED IMMUNODEFICIENCY VARIANT: CD3E
IMMUNODEFICIENCY 19: CD3D
IMMUNODEFICIENCY 20: FCGR3A
IMMUNODEFICIENCY 22: LCK
IMMUNODEFICIENCY 23: PGM3, DOP1A
IMMUNODEFICIENCY 24: CTPS1
IMMUNODEFICIENCY 26 WITH OR WITHOUT NEUROLOGIC ABNORMALITIES: PRKDC
IMMUNODEFICIENCY 26 WITHOUT NEUROLOGIC ABNORMALITIES: PRKDC
IMMUNODEFICIENCY 27A: IFNGR1
IMMUNODEFICIENCY 27B: IFNGR1
IMMUNODEFICIENCY 28: IFNGR2
IMMUNODEFICIENCY 29: IL12B
IMMUNODEFICIENCY 30: IL12RB1, IFNGR1
IMMUNODEFICIENCY 31A: STAT1
IMMUNODEFICIENCY 31B: STAT1, CYP7B1, FRMPD1, BICRA, IKBKG
IMMUNODEFICIENCY 32A: IRF8
IMMUNODEFICIENCY 32B: IRF8
